GATA2 (GATA binding protein 2)
Homo sapiens, ChEA3 tissue library, lymphatic

Content: genes co-expressed with the factor in samples of this tissue

Co-expressed genes (300):
PDGFRL, PLA2G4A, NRN1, GSC, SGCE, LRRC70, PDGFC, SCARA3, SNCG, GUCY1A1, MSRB3, FAXDC2, RIPPLY2, LHFPL6, TYRP1, LRP11, NXPH3, RAMP2, SCOC, SOX7, DSTN, CAB39L, TCEAL4, ENTREP1, PLCB4,
MXRA7, XG, PDE1A, TCEAL1, SELP, SFRP1, AC003682.17, TDRP, FXYD1, RAPGEF4, HOXD8, CALD1, ITGB4, TMOD1, GSTM5, CPQ, PPP1R14A, PRKAA2, HRCT1, CCN5, MAMDC2, ARHGEF37, GLT8D2, RAMP3, TMEM252,
MFAP4, PALMD, NFIA, KITLG, ACKR4, GLRB, PDLIM3, PCDHB7, NDN, ULK2, DNAJC5G, SNX7, OSR2, OGN, IGFBP6, ACKR3, GINM1, CSGALNACT1, CFD, KLF4, HMGB3P10, CRTAP, BCL2L2, SNCAIP, ANGPTL2,
GSTM3, BCHE, FMOD, CYP4X1, DOCK6, RERG, ALDH1A2, CTSK, GALNT15, PALM, GDF3, FAM229B, AC009336.19, COX7A1, DBNDD2, CYBRD1, HSPB2-C11orf52, COLEC12, REEP1, RADIL, MMP27, LRIG3, RP11-399E6.2, RASSF10, NTSR2,
FHL2, PLN, ECSCR, CFL2, ROBO3, DLC1, GNAI1, MYOC, ANGPTL1, GARNL3, MYLKP1, TUBAL3, HOXC13, THRA, KANK2, CAP2, CTSF, CD9, RPL31P57, VEGFD, FERMT2, NUDT4, MGST2, PHLDB2, LGALSL,
ITGA8, PLA1A, PRELP, SEMA6A, SMIM10, CXCL2, NFIX, SGK1, NMNAT2, CPXM2, IER3, ARL2, CPE, TPM1, CAMKK2, SH3BGR, PGM5, PLAAT1, SH3D19, LNP1, ANKRD29, PLAC9, RNF11, MXRA8, SCNN1B,
FAM180B, GDF10, PMP22, PCDHB4, KCNS3, HIGD1AP11, CHRDL1, CAV2, ANGPTL5, CASQ2, AMOTL2, COL4A6, MGST3, RP11-145O15.2, CCDC149, GASK1B, OMD, ECM2, HSPB2, HOXC9, HES1, P2RX6P, C1orf54, OLFML3, ADAM33,
VIT, PHYHIP, TCEAL7, TRIM54, CLEC3B, NEXN, HERC2P9, PRAC2, SELENOW, APCDD1, SEPTIN10, CKB, RASIP1, GULP1, KIF13A, IQCJ-SCHIP1, GJA4, RASSF9, MEOX2, EFNB2, PCDHGA2, PI16, GPC3, TGFB1I1, TNXB,
SMTN, KLF11, HOXC6, TCEAL3, FILIP1L, IRAG1, AC092718.1, ZFPM2, WNT11, DDAH2, ZIC4, EFEMP2, MAPK3, C1QTNF2, CAMSAP2, TRIP10, PTCHD3, MGP, CHMP3, LAPTM4A, SULF2, HGF, TPPP3, RP11-169D4.3, IL33,
CCDC3, SASH1, SELENOM, OSBPL1A, C1QTNF7, HEXB, PDGFD, DAB1, TMEM47, S100A13, ADM, MFAP5, ACTA2, RRAD, ABCA8, HAS3, APOD, ARL1, PTGFR, SOX13, ZFAND1, PARVA, ATP1A2, CNN1, WASF3,
CYP39A1, PLCXD3, HEY2, FOXP2, TEF, VAMP3, RP11-481H12.1, PLAAT3, HEPH, RP11-136C24.3, HOXC10, LYNX1, CRTAC1, GRB10, DCAF12L2, IRX2-DT, EDIL3, GADD45B, SLC66A1LP, DPYSL3, CH17-140K24.8, LEPROT, PLPP3, MLF1, SOD3,
SBDS, MMRN2, GPRC5B, SCARA5, RASL11A, ADGRL3, NBL1, GPER1, HMGCLL1, DNAJC18, ID3, TMEM100, TMEM35A, SMOC2, BMERB1, RAB23, RASL12, DTNA, ERG, MET, NLGN1, HSPB8, DCN, SORBS1, PDZRN3
